KRR1
Homo sapiens, Harmonizome dataset Pathway Commons Protein-Protein Interactions

KRR1, small subunit (SSU) processome component, homolog (yeast).  (NCBI Entrez Gene Database, 11103)

Link: http://www.ncbi.nlm.nih.gov/gene/11103
Set type: interacting protein
Association: protein-protein associations from low-throughput or high-throughput protein-protein interaction data
Measurement: association by data aggregation

Genes (241):
AGO1 ALYREF ANKRD28 ANKRD52 ATP5F1C BCLAF1 BMI1 BRIX1 CAND1 CASP8 CBX8 CCDC137 CCDC86 CETN1 CETN2 CETN3 CHAMP1 CHTOP COPA CSNK2A1 CSNK2B CUL3 DDX21 DDX54 DGKZ
DHX15 DHX30 DHX36 DHX9 DICER1 DIMT1 EBNA1BP2 EEF1A1 EIF4A3 EP300 ESCO2 EWSR1 EXOSC1 EXOSC5 F7 FADD FBL FBXL13 FKBP5 FTSJ3 GAR1 GEMIN4 GNL3 GTPBP4 H2AC4
H2BC1 H2BC3 H4C6 HADHA HLF HMGN5 HNF4A HNRNPF HNRNPH2 HNRNPM HNRNPR HNRNPU HUWE1 IFIT5 IGF2BP1 IGF2BP2 IGF2BP3 ILF2 ILF3 IMMT IPO7 IPO9 KIF20B KRI1 LIG3
LIN28A LIN28B LLPH LRPPRC LRRC59 LTV1 LUC7L LYAR MAVS MCM6 MOV10 MRPL23 MRPL40 MRPL53 MRPS15 MRPS16 MRPS21 MRPS22 MRPS23 MRPS27 MRPS5 MYBBP1A NBN NFIL3 NOC3L
NOP10 NOP2 NOP56 NPM1 NRF1 NUCLEOLIN NUP85 OGA PABPC1 PAXIP1 PCGF1 PCGF2 PCGF3 PCGF5 PCGF6 PDCD11 PDCD2 PHB1 PHB2 PHC2 PHF5A POLR2G PPAN PPM1G PPP5C
PPP6R1 PPP6R2 PPP6R3 PRKACA PRKRA PRMT5 PRP4K PRPF38B PTCD3 PUM3 RACK1 RBM34 RBM39 RBMX RING1 RNF2 RPL10 RPL11 RPL13 RPL13A RPL14 RPL17 RPL18A RPL19 RPL21
RPL23 RPL23A RPL24 RPL26 RPL27A RPL28 RPL29 RPL31 RPL35 RPL35A RPL38 RPL4 RPL6 RPL7 RPN1 RPS15A RPS18 RPS2 RPS23 RPS26 RPS3 RPS3A RPS5 RPS6 RPS7
RPS9 RRP15 RRP1B RSL1D1 SARS2 SART3 SETD2 SF3B1 SF3B2 SF3B3 SF3B4 SF3B5 SHCBP1 SHPRH SIRT7 SLC25A3 SLC25A5 SLC39A7 SNRNP70 SNRPA SNRPB SNRPC SNRPD1 SNU13 SON
SPAG9 SRPK1 SRPK3 SRRM1 SRRM2 SRSF1 SRSF10 SRSF3 SRSF4 SRSF6 STAU1 STIP1 SUMO2 SUZ12 SYNCRIP TBL2 TCOF1 TNFAIP3 TNFRSF1A TRADD TRAF2 TSR1 U2AF1 UBC UBR1
UBR5 USP33 USP44 USP49 WDR77 YARS2 YBX1 YBX3 YTHDC2 ZBP1 ZCCHC3 ZFR ZNF326 ZNF346 ZNF622 ZNF717
